decreased duration of heterochromatin maintenance involved in chromatin silencing at silent mating type cassette
Schizosaccharomyces pombe, PomBase single-locus phenotype annotations

A cellular process phenotype observed in the vegetative growth phase of the life cycle in which the duration of heterochromatin maintenance is shorter than normal in the context of chromatin silencing at silent mating type cassettes.

Identifier: FYPO:0008367
Parent terms: is a decreased duration of heterochromatin maintenance

Genes whose perturbation gives this phenotype (2):
- amo1 (nuclear rim protein Amo1): amo1delta (deletion, Chromatin immunoprecipitation experiment) PMID:31883795
- rix1 (ribosome biogenesis protein Rix1): rix1-E414K (amino_acid_mutation, Not assayed or wild type, Chromatin immunoprecipitation experiment) PMID:31883795
